Thrombophlebitis
Homo sapiens, Harmonizome dataset DISEASES Text-mining Gene-Disease Association Evidence Scores 2025

A phlebitis that results from a blood clot in the vessel. (Human Disease Ontology, DOID_3875)

Set type: disease
Association: gene-disease associations from automated text-mining of biomedical literature
Measurement: association by text-mining

Genes (154):
SERPINC1 F2 F3 CRP PLG ALB VWF F8 GPT MTHFR SELP F7 IL6 TNF PLAT PF4 APOH SERPINE1 IL1B ALAS1 THBD INS F10 F9 GPT2
JAK2 ACE IFNA1 CXCL8 IL1A SELE PF4V1 CYP3A4 CD4 TFPI ADAMTS13 IFNG FGA ICAM1 EPO CSF3 MPO PPOX F11 CLEC1B KNG1 PRTN3 PROS1 VCAM1 IL10
HLA-B OXT AGGF1 TTC16 ATP12A ATP4A IFNA16 IFNA10 IFNA21 IFNA7 IFNA14 IFNA6 IFNA8 IFNA5 IFNA13 IFNA4 F5 C4A IFNA2 GP1BA IFNA17 CKMT2 CKMT1B PROCR CKB
CKM C3 ESR1 TGFB1 GP6 CD8A ITGA2B SERPIND1 PECAM1 P2RY12 C11orf65 PIK3C2A CPOX THPO IL17A HMBS SELPLG CYP2C9 GNRH1 FN1 IL2 ACE2 ERAP1 TLR4 CD34
AFP PIK3CA SELL HP PIGA MMP9 ELN IL12RB2 AVP CEACAM5 NPPB PGR GTPBP1 CCL2 PDPN KLRC4 MEFV CTRB2 PPIG FGF2 CTRB1 MMP2 AKT1 CSF2 FIP1L1
A2M FGG AGT VKORC1 ALAD SERPINF2 TRIM21 CYP2C19 MB TAC1 FCGR2A PPBP HPX TIMP1 EPRS1 TLR2 REN POMC FGB IL23R ANXA5 CYP19A1 IL4 ASPG SLC15A2
TACR1 EDN1 SERPINA1 CCL3
